allergic bronchopulmonary aspergillosis
Homo sapiens, Alliance of Genome Resources disease annotations

An aspergillosis that involves an allergic reaction due to the spores of Aspergillus moulds (A. fumigatus), which colonizes the mucus in the airways causing inflammation. The disease has symptom cough, has symptom wheezing and has symptom fever.

Identifier: DOID:13166
Synonyms: allergic bronchopulmonary aspergilloses; pulmonary aspergillus disease
Parent terms: is a invasive aspergillosis; is a respiratory allergy
Evidence codes: IAGP association of genotype and phenotype; IEP expression pattern

Associated genes (8):
- MBL2 (mannose binding lectin 2): implicated, IAGP PMID:16487239; IAGP PMID:11474427
- TNFRSF1A (TNF receptor superfamily member 1A): implicated, IAGP PMID:20646338
- HLA-DRB1 (major histocompatibility complex, class II, DR beta 1): implicated, IAGP PMID:23278646
- TLR9 (toll like receptor 9): implicated, IAGP PMID:18275280
- CCL17 (C-C motif chemokine ligand 17): marker, IEP PMID:17898016
- IGHE (immunoglobulin heavy constant epsilon): marker, IEP PMID:28695805
- CFTR (CF transmembrane conductance regulator): implicated, IAGP PMID:11243954
- HLA-DQB1 (major histocompatibility complex, class II, DQ beta 1): implicated, IAGP PMID:23278646
